Organism: Homo sapiens
Source: Enrichr library Transcription Factor PPIs
Set type: proteins that physically interact with the named protein or belong to its complex

Genes (375):
NFIC, AR, DDX3X, KDM2A, VSIR, TGM2, MDM4, TRIB3, NF1, NOTCH4, PARD3, BRCA2, RPSAP15, IL36RN, FHL1, CBL, SKI, MEN1, PAEP, HIPK2, TSC2, TP63, ISL1, NUP153, NR4A1,
MYOD1, MAPK9, ZMYM2, ZMIZ1, PITX1, NFYC, CUL1, WEE1, ZEB2, MBD1, CDC16, RPA1, LRCH1, MAP2K3, SMURF1, NUP214, CRK, GSC, ETS1, HMGA2, CLASRP, ARHGEF7, VAV2, RPL3, E2F5,
SAP130, YBX1, FOS, FOXH1, MYO5B, ZBTB3, SOCS3, PIN1, BRCA1, SRC, RELA, MELK, ELAC2, GRIP1, JUND, ACVR1, E2F4, ARHGEF6, RIOK2, SQOR, ARID1A, SIN3A, SLC25A12, JPH3, PAX6,
WWP1, PBX1, FOXO3, TMED1, ZMYND11, APP, AHSG, KLF5, ZEB1, MYC, MTF2, RIT1, PKNOX1, UCHL5, PIAS3, UBC, TOB1, DCAF7, EPB41L5, SMAD5, HDAC1, STUB1, MAPK1, RRAS2, CTCF,
SREBF2, RAB38, SMAD1, MRTFA, RPLP0, ESR2, RUNX2, DYRK1A, HGS, FBXO3, PPM1A, EPB41, SMAD2, VIM, TP73, PRKAR1B, SMARCC2, MAGI2, PLG, LEMD3, SMAD6, TSC22D4, ZC3H12A, SNAI1, KPNB1,
BMP7, DACH1, NCOA6, RARG, LBP, STRAP, RNF31, HSPA1B, RANBP9, DHX8, ZDHHC4, AXIN1, UBQLN4, SOX9, CSNK1D, GRB2, PAPPA, CDK2, PYGL, KAT2A, U2AF2, SMARCA4, PIAS2, RGS3, KLHL9,
SVEP1, ZFYVE9, IRS1, CDC27, PAX8, FOXL2, PLAGL1, RAB11FIP5, COL5A1, SIK3, PPP2R1A, MMP9, IRF7, EIF4ENIF1, PML, CSH2, CPTP, WWP2, MAPK8, GSK3B, KLF4, HDAC4, NCOA3, PRTN3, RPS6KA3,
BTRC, SS18L1, XRCC6, TGFBR1, GGA1, DDX3Y, DAB2, F2RL2, CEBPB, PLK2, MCM3AP, MAPK14, EGR1, TLR4, FHL2, HEY1, HIVEP1, LEF1, TP53, AGL, FLNA, RBL1, CEBPD, YTHDF2, SETD2,
HP, ACTB, KRT2, PJA1, JUN, ZCCHC14, HNRNPK, EPAS1, ACVR1B, CXXC5, VDR, CDK11A, MED24, PSPC1, PPP2R2D, CSNK1G2, ANK3, RSPH3, PIAS4, HOXC11, FLI1, PTPN6, KDM5C, SPI1, EBI3,
PRKACB, ESR1, ERBIN, RCVRN, CCNT1, TPM3, SMURF2, SKIL, ACVRL1, USP15, USP9X, GIT2, PCK2, RPL4, CFDP1, PRG2, RNF111, PARP4, PPP1R12C, MED15, TGIF1, FBLN2, SUV39H1, ATF2, PRKCA,
PSMD11, SPTBN1, DOCK9, NEDD4, TDP2, CDK4, ODC1, RASL12, AKT1, PCDH1, LMNA, ITGB4, NEDD9, PRDM4, PITX2, GMEB1, PABPC1, TANK, SMAD4, SQSTM1, ZNF83, ZNF329, FOXO4, MECOM, ATXN2L,
FOXG1, CORO1A, SF3B2, CDC25A, DNAJB4, NOTCH1, RASD2, CYP11A1, CREBBP, EP300, PLAG1, CAMK2G, CEBPA, KAT2B, FOXO1, RBX1, MYOCD, TGFB1, FBLN1, SH2D2A, NHERF2, SMARCC1, MED6, PEX6, MYD88,
HIF1A, CTNNB1, CFLAR, JPH1, HEYL, AATF, ANAPC10, TCP1, EID2, SNW1, SP1, BPTF, CDK8, RUNX1, CFH, RUNX3, CITED2, SERTAD1, PRKAR2A, TGIF2, CHD8, SF3A1, TFE3, BUB3, FHL3,
YAP1, JUNB, MAX, CDK9, POU5F1, CHRD, SNRNP70, DVL1, HNF4A, KDM6B, ZNF8, ITCH, HDAC5, CHUK, GTF2IRD1, APMAP, S100A4, ZBTB16, SMAD9, GLI3, COL3A1, TCF12, TGFBR2, KRT10, ZFYVE16,
PRDM16, DDX5, TF, HSPA4, PROX1, OPA1, GATA4, NR3C1, YY1, PARD3B, USP7, MAP3K7, SMAD7, SRY, TRIM33, TRIM35, APOB, ACVR1C, ATF3, AXIN2, SACK1G, NEDD4L, DDX4, COL1A1, ST6GALNAC2

Gene list: SMAD3
